GO term: inhibitory MHC class I receptor activity
Species: Bos taurus
Database: Gene Ontology annotations
Description: Combining with a MHC class I protein complex to mediate signaling that inhibits activation of a lymphocyte.
Identifier: GO:0032396
Parent terms: is a MHC class I receptor activity
Aspect: molecular function
Evidence codes: IBA biological aspect of ancestor

Genes annotated directly (3):
- A0A3Q1LRK4: enables, IBA
- A0A3Q1LWA7: enables, IBA
- E1BNM1: enables, IBA
